glucose metabolism disease
Rattus norvegicus, Rat Genome Database disease ontology annotations

A carbohydrate metabolic disorder that is characterized by blood glucose levels which cannot be maintained within the normal range.

Identifier: DOID:4194
Synonyms: disorder of glucose metabolism; glucose metabolic disorder; glucose metabolic disorders; glucose metabolism disorder; glucose metabolism disorders
Parent terms: is a carbohydrate metabolic disorder
Child terms with annotated genes: triosephosphate isomerase deficiency (1); glucose transporter type 1 deficiency syndrome (2); Fanconi-Bickel syndrome (2); glucose-galactose malabsorption (1); phosphoglycerate kinase 1 deficiency (1); prediabetes syndrome (18); hyperinsulinism (372); hyperglycemia (149); Hypoinsulinemia (1); Glycosuria (10); Microcephaly, Short Stature, and Impaired Glucose Metabolism (2); diabetes mellitus (1411); hypoglycemia (147)
Further genes annotated only to more specific terms: 1639
Evidence codes: ISO sequence orthology; ISS sequence or structural similarity

Genes annotated directly (3):
- Kcnh6 (potassium voltage-gated channel subfamily H member 6): ISS from MouseDO
- Nr3c1 (nuclear receptor subfamily 3, group C, member 1): ISO from CTD PMID:29802709
- Ranbp2 (RAN binding protein 2): ISO PMID:17069463
